Organism: Homo sapiens
Source: Enrichr library Rare Diseases AutoRIF ARCHS4 Predictions
Set type: genes associated with a disease
Resource: https://amp.pharm.mssm.edu/geneshot/

Genes (200):
HGD, ACOT12, MLXIPL, RBP4, TAT, SLCO1B1, PPP6R2, AOX1, RXRA, INHBC, ABCB11, BHMT2, ARHGEF10L, NUCB1, SLC22A1, CYP2A6, CFHR1, UGT2B10, ITIH3, APOF, NR1I2, SERPINA1, CFHR3, HPD, LDHD,
VTN, UROC1, A1BG, SLC38A3, UGT2B7, AGXT, ACSM2B, ACSM5, F5, ALDH1L1, SLC2A2, HRG, RBP5, GPT, POR, APOH, GLYCTK, CPB2, FMO3, MTND4P20, ORM2, UGT1A1, ADH1C, ACOX2, KNG1,
A1CF, APOC4-APOC2, HP, AMDHD1, MBL2, MAOB, CYP4F2, FMO5, ORM1, FTCD, F7, MYO18A, ENTPD5, C8A, GJB1, GCKR, CFHR2, ANG, C2orf72, PGLYRP2, FCN2, ADH6, SERPINC1, UGT1A3, SDS,
GBP7, PCK1, HMGCS2, C4B, RP5-966M1.6, CYP2E1, SERPIND1, UGT1A4, GYS2, HGFAC, PLGLB2, C5, C2, F9, C8B, LRG1, ABCG8, HNF4A, DPYS, HPR, ASGR2, TMEM176A, C1S, C6, LPA,
APOC3, OGDHL, G6PC1, SLC25A18, CYP2C8, F13B, ABCB4, CFHR4, C9, CYP8B1, RGN, ARG1, BHMT, CFHR5, ABCG5, CYP4A22, C4BPA, HPX, AKR1C4, AADAC, PC, ABCC6, HAO1, SERPING1, C3,
TFR2, TMPRSS6, CYP2D6, SAA4, MTARC2, TMT1A, SLC10A1, APOA5, MST1, HAO2, SELENOP, HSD17B6, ACAA1, ITIH1, H6PD, SERPINF2, F2, CFB, EHHADH, ASGR1, NR1H4, CFH, SEC16B, ADH1A, GLYAT,
SERPINA4, TF, F11, PROC, FGB, AGXT2, UGT2B4, C3P1, ITIH4, MAT1A, ALB, NAT2, OTC, ANGPTL3, APOC2, ADH4, PON1, F12, PRODH2, APCS, PLG, CYP4F3, FGL1, SLC28A1, C4A,
AMBP, GNMT, ACSM2A, RP4-608O15.3, C1RL, SLC66A2, CYP2C9, PCK2, FGG, EPHX1, APOC1, AFM, TDO2, ADH1B, CYP4A11, ALDH2, MASP2, SLC22A7, SLC25A47, BAAT, HPN, SULT2A1, ALDH4A1, PAH, FGA

Gene list: Neuroleptic malignant syndrome
